microRNA set: Zeb1
Species: Mus musculus
Database: miEAA, TransmiR Transcription factors precursor

microRNAs (172):
mmu-mir-7085 mmu-mir-96 mmu-mir-694 mmu-mir-199a-2 mmu-mir-6984 mmu-mir-7068 mmu-mir-5624 mmu-mir-3082 mmu-mir-6400 mmu-mir-301a mmu-mir-3086 mmu-mir-6948 mmu-mir-3473d mmu-mir-1982 mmu-mir-12188 mmu-mir-25 mmu-mir-93 mmu-mir-7084 mmu-mir-6371 mmu-mir-6968 mmu-mir-6947 mmu-mir-6967-1 mmu-mir-7672 mmu-mir-7064 mmu-mir-3068
mmu-mir-704 mmu-mir-6928 mmu-mir-30c-1 mmu-mir-6902 mmu-mir-5620 mmu-mir-1960 mmu-mir-182 mmu-mir-27b mmu-mir-7075 mmu-mir-6931 mmu-mir-30e mmu-mir-3572 mmu-mir-7237 mmu-mir-1893 mmu-mir-3077 mmu-mir-186 mmu-mir-678 mmu-mir-143 mmu-mir-5619 mmu-mir-1950 mmu-mir-5615-1 mmu-mir-719 mmu-mir-7081 mmu-mir-7671 mmu-mir-101c
mmu-mir-7002 mmu-mir-12192 mmu-mir-5125 mmu-mir-148b mmu-mir-3094 mmu-mir-695 mmu-mir-8114 mmu-mir-7663 mmu-mir-1934 mmu-mir-7a-1 mmu-mir-7031 mmu-mir-7009 mmu-mir-6905 mmu-mir-183 mmu-mir-5627 mmu-mir-12194 mmu-mir-6913 mmu-mir-7051 mmu-mir-145a mmu-mir-24-1 mmu-mir-7012 mmu-mir-12193 mmu-mir-7067 mmu-mir-8107 mmu-mir-6966
mmu-mir-191 mmu-mir-7646 mmu-mir-664 mmu-mir-1951 mmu-mir-7674 mmu-mir-6998 mmu-mir-7017 mmu-mir-1894 mmu-mir-7039 mmu-mir-7034 mmu-mir-199a-1 mmu-mir-3473g mmu-mir-339 mmu-mir-7070 mmu-mir-7024 mmu-mir-1929 mmu-mir-7219 mmu-mir-106b mmu-mir-423 mmu-mir-320 mmu-mir-7069 mmu-mir-7661 mmu-mir-7055 mmu-mir-3064 mmu-mir-6910
mmu-mir-6907 mmu-mir-7116 mmu-mir-7667 mmu-mir-7028 mmu-mir-5122 mmu-mir-3084-2 mmu-mir-6926 mmu-mir-3569 mmu-mir-103-2 mmu-mir-361 mmu-mir-12187 mmu-mir-6958 mmu-mir-1291 mmu-mir-7037 mmu-mir-5621 mmu-mir-12197 mmu-mir-763 mmu-mir-6236 mmu-mir-23b mmu-mir-5136 mmu-mir-6912 mmu-mir-12191 mmu-mir-6993 mmu-mir-6967-2 mmu-mir-7036b
mmu-mir-491 mmu-mir-6516 mmu-mir-6925 mmu-mir-677 mmu-mir-497b mmu-mir-3098 mmu-mir-1839 mmu-mir-3091 mmu-mir-214 mmu-mir-6345 mmu-mir-686 mmu-mir-6960 mmu-mir-3071 mmu-mir-7682 mmu-mir-7020 mmu-mir-3102 mmu-mir-7065 mmu-mir-5121 mmu-mir-8093 mmu-mir-7082 mmu-mir-1945 mmu-mir-5114 mmu-mir-5104b mmu-mir-7670 mmu-mir-709
mmu-mir-1898 mmu-mir-697 mmu-mir-12185 mmu-mir-7665 mmu-mir-3084-1 mmu-mir-7088 mmu-mir-7079 mmu-mir-425 mmu-mir-3535 mmu-mir-8120 mmu-mir-6418 mmu-mir-7071 mmu-mir-3062 mmu-mir-7687 mmu-mir-7038 mmu-mir-107 mmu-mir-761 mmu-mir-7026 mmu-mir-6402 mmu-mir-26b mmu-mir-3066 mmu-mir-7650
